Relations of Homo sapiens BOLA2B in curated interaction databases, through Pathway Commons

BOLA2B interacts with AAR2 (BioGRID) [PMID 28515276]; ADAMTSL4 (BioGRID) [PMID 32296183]; ANKRD55 (BioGRID) [PMID 32296183]; ARHGAP24 (BioGRID) [PMID 32203420]; ARHGAP31 (BioGRID) [PMID 32203420]; ARHGAP35 (BioGRID) [PMID 32203420]; ARHGAP44 (BioGRID) [PMID 32203420]; ARHGAP9 (BioGRID) [PMID 32203420]; ARHGEF39 (BioGRID) [PMID 32203420]; ARRB2 (IntAct/BioGRID) [PMID 17620599]; BCL2L14 (BioGRID) [PMID 30833792]; BIRC2 (BioGRID) [PMID 32296183]; BIRC3 (BioGRID) [PMID 30948266]; BIRC7 (BioGRID) [PMID 32296183]; C10orf55 (BioGRID) [PMID 32296183]; C1orf94 (BioGRID) [PMID 32296183]; CAMK1 (IntAct) [PMID 32707033]; CAPZB (BioGRID) [PMID 35271311]; CCDC138 (BioGRID) [PMID 32296183]; CDK1 (IntAct/BioGRID) [PMID 29128334]; CDK7 (BioGRID) [PMID 36042349]; CFTR (IntAct) [PMID 36012204]; CGGBP1 (BioGRID) [PMID 32296183]; CIAPIN1 (IntAct) [PMID 27519415]; COP1 (BioGRID) [PMID 37689310].
BOLA2B interacts with COQ2 (IntAct/BioGRID) [PMID 29128334]; COX15 (IntAct/BioGRID) [PMID 29128334]; CRBN (BioGRID) [PMID 26990986]; CTBP1 (IntAct) [PMID 31041561]; CUL2 (BioGRID) [PMID 21145461]; CUL3 (BioGRID) [PMID 21145461, 35563538]; DDRGK1 (BioGRID) [PMID 32807901]; DLD (IntAct/BioGRID) [PMID 29128334]; DLST (IntAct/BioGRID) [PMID 29128334]; DNAJC5 (BioGRID) [PMID 33957083]; DNAJC5B (BioGRID) [PMID 33957083]; EFTUD2 (BioGRID) [PMID 28515276]; EIF4A3 (BioGRID) [PMID 23084401]; EP300 (BioGRID) [PMID 30110629]; FGFR1 (IntAct/BioGRID) [PMID 31980649]; FZR1 (BioGRID) [PMID 33306668]; GLRX3 (IntAct/BioGRID) [PMID 27519415, 32296183, 33961781]; H3C1 (BioGRID) [PMID 26527279]; H3C10 (BioGRID) [PMID 26527279]; H3C11 (BioGRID) [PMID 26527279]; H3C12 (BioGRID) [PMID 26527279]; H3C2 (BioGRID) [PMID 26527279]; H3C3 (BioGRID) [PMID 26527279]; H3C4 (BioGRID) [PMID 26527279]; H3C6 (BioGRID) [PMID 26527279].
BOLA2B interacts with H3C7 (BioGRID) [PMID 26527279]; H3C8 (BioGRID) [PMID 26527279]; HDX (BioGRID) [PMID 32296183]; HEXIM1 (BioGRID) [PMID 29845934]; HMGB1 (BioGRID) [PMID 32203420]; ID3 (BioGRID) [PMID 32296183]; IHO1 (BioGRID) [PMID 32296183]; IL16 (BioGRID) [PMID 32296183]; INS (BioGRID) [PMID 32457219]; IQCB1 (IntAct/BioGRID) [PMID 21565611]; ITGA4 (BioGRID) [PMID 22623428]; KIF23 (BioGRID) [PMID 31586073]; KLF11 (IntAct/BioGRID) [PMID 31980649]; KLRG2 (BioGRID) [PMID 33961781]; LARP7 (BioGRID) [PMID 29845934]; LRRK2 (IntAct) [PMID 31046837]; MAGOH (BioGRID) [PMID 23084401]; MAP2K1 (BioGRID) [PMID 35831314]; MAPK6 (IntAct) [PMID 26972000]; MAPT (IntAct) [PMID 35063084]; MBD3L1 (BioGRID) [PMID 32296183]; MCM2 (BioGRID) [PMID 25963833]; MEOX2 (BioGRID) [PMID 32296183]; MEPCE (BioGRID) [PMID 29845934]; MOB3C (BioGRID) [PMID 37536630].
BOLA2B interacts with MOBP (BioGRID) [PMID 32296183]; MTA2 (IntAct/BioGRID) [PMID 31980649]; MYC (BioGRID) [PMID 35013218]; MYCN (BioGRID) [PMID 35013218]; NAA40 (BioGRID) [PMID 33916271]; NARF (BioGRID) [PMID 33961781]; NDC80 (IntAct/BioGRID) [PMID 24981860]; NDOR1 (IntAct) [PMID 27519415]; NPM1 (BioGRID) [PMID 23402259]; NTAQ1 (BioGRID) [PMID 32296183]; NUF2 (BioGRID) [PMID 24981860]; OCRL (IntAct/BioGRID) [PMID 32203420]; PAGE4 (BioGRID) [PMID 32698014]; PAN2 (BioGRID) [PMID 23398456]; PARK7 (IntAct/BioGRID) [PMID 29128334]; PCBP1 (BioGRID) [PMID 27684187]; PEBP1 (IntAct/BioGRID) [PMID 31980649]; PGK1 (BioGRID) [PMID 22939629]; PIH1D1 (BioGRID) [PMID 28515276]; PLEKHA4 (BioGRID) [PMID 31091453]; PRKN (BioGRID) [PMID 35256949, 35987950]; PRPF8 (BioGRID) [PMID 28515276]; PTPRR (IntAct/BioGRID) [PMID 31980649]; RAB4B (BioGRID) [PMID 32296183]; RARA (BioGRID) [PMID 23402259].
BOLA2B interacts with RBM39 (BioGRID) [PMID 28302793]; RGS17 (BioGRID) [PMID 32296183]; RIN3 (BioGRID) [PMID 32552912]; RNF113A (BioGRID) [PMID 35819319]; RPN2 (BioGRID) [PMID 36168628]; SLITRK5 (BioGRID) [PMID 32296183]; SMARCB1 (IntAct) [PMID 30108113]; SNCA (BioGRID) [PMID 33961781]; SOAT1 (IntAct/BioGRID) [PMID 29128334]; SPC24 (BioGRID) [PMID 24981860]; SPC25 (BioGRID) [PMID 24981860]; STAU1 (BioGRID) [PMID 30948266]; TGOLN2 (BioGRID) [PMID 35696571]; TK1 (BioGRID) [PMID 32296183]; TNS2 (BioGRID) [PMID 28675297]; TRIM14 (BioGRID) [PMID 29053956]; TRIM67 (BioGRID) [PMID 36215168]; TSPYL4 (IntAct/BioGRID) [PMID 24981860]; TXNRD3 (BioGRID) [PMID 32296183]; UBE2M (BioGRID) [PMID 28581483]; UFL1 (BioGRID) [PMID 32807901]; VCAM1 (IntAct/BioGRID) [PMID 19738201, 22623428]; VDAC1 (IntAct/BioGRID) [PMID 29128334]; VIRMA (BioGRID) [PMID 29507755]; WWP2 (BioGRID) [PMID 31048545].
BOLA2B interacts with XIAP (BioGRID) [PMID 32296183]; YWHAH (IntAct/BioGRID) [PMID 36931259]; ZC3H18 (BioGRID) [PMID 29298432]; ZFP90 (BioGRID) [PMID 32296183]; ZNF177 (BioGRID) [PMID 32296183]; ZNF511 (BioGRID) [PMID 32296183]; ZNF581 (BioGRID) [PMID 32296183]; ZNF620 (BioGRID) [PMID 32296183]; ZNF688 (BioGRID) [PMID 32296183]; ZNF76 (BioGRID) [PMID 32296183]; ZNF774 (BioGRID) [PMID 32296183]; ZNF785 (BioGRID) [PMID 32296183]; ZRANB1 (BioGRID) [PMID 35944360].
BOLA2B is affected by di-mu-sulfido-diiron(2+) (IntAct) [PMID 14681455, 22309771, 27519415, 32910989]; glutathione (IntAct) [PMID 14681455, 22309771, 27519415, 32910989].
BOLA2B is in a complex with GLRX3 (IntAct/CORUM) [PMID 14681455, 22309771, 27519415, 32910989].